Gene set: Bone_Marrow-monocyte
Species: Homo sapiens
Database: Harmonizome dataset Tabula Sapiens Gene-Cell Associations
Description: monocyte from bone marrow associated with CL_0000576 (Tabula Sapiens)
Set type: cell type
Association: gene-cell type associations by differential expression of gene across cell types
Measurement: gene expression by RNA-seq

Genes (100):
CD68, RLN3, TIPE2, IL10RB, CARD16, MAN2B1, NBPF10, COTL1, EIF4A1, CASP1, UBXN11, LRRC25, TNFSF13, NUP214, RNASE6, PYCARD, AP1S2, CLEC4A, RHOG, MNDA, ATG16L2, FGL2, ARPC1B, GPBAR1, SH3BGRL3,
NAIP, SLFN12, MS4A4E, RNASE2, RGS18, CFP, IGSF6, FES, TBXAS1, FOXN2, GCA, CD1D, LFNG, CLEC4E, RIN3, SLX1A, CD302, AGTRAP, RAB44, TMEM170B, ZYX, FCAR, NBPF26, GIMAP2, STXBP2,
IL1R2, FGR, HCLS1, GAPT, MPO, ARHGDIB, MYD88, RNF144B, CACNA2D4, APLF, SPI1, NBPF14, GMFG, S100A4, PSTPIP2, CCR2, HMGB2, LYZ, IRF5, TCIRG1, SULT1A1, MSH5, GPR141, AIF1, CTSS,
JAK2, MS4A6A, TNFSF13B, THEMIS2, ARPC5, NAAA, ZDHHC20, PLB1, CYBB, WAS, PILRA, CARD9, CD101, TYROBP, CLN3, PARVG, PRAM1, SPTLC2, RGS19, NRROS, CPPED1, SECTM1, GPR82, ARRB2, RASSF2
